Set: hoxd12
Organism: Homo sapiens
Source: Harmonizome dataset GeneRIF Biological Term Annotations
Set type: biological term
Association: gene-biological term associations from literature-supported statements describing functions of genes
Measurement: association by literature curation
homeobox D12. This gene belongs to the homeobox family of genes. The homeobox genes encode a highly conserved family of transcription factors that play an important role in morphogenesis in all multicellular organisms. Mammals possess four similar homeobox gene clusters, HOXA, HOXB, HOXC and HOXD, located on different chromosomes, consisting of 9 to 11 genes arranged in tandem. This gene is one of several homeobox HOXD genes located in a cluster on chromosome 2. Deletions that remove the entire HOXD gene cluster or the 5' end of this cluster have been associated with severe limb and genital abnormalities. The exact role of this gene has not been determined. [provided by RefSeq, Jul 2008] (NCBI Entrez Gene Database, 3238)

Genes (3):
HOXD11, HOXD12, HOXD13
